Organism: Nakaseomyces glabratus CBS 138
Source: Gene Ontology annotations
Aspect: biological process
Evidence codes: IEA electronic annotation

Genes annotated directly (2):
- CAGL0E05720g: acts upstream of or within, IEA
- CAGL0H07535g: acts upstream of or within, IEA

GO term: positive regulation of mitotic chromosome condensation
Any process that activates or increases the frequency, rate or extent of mitotic chromosome condensation.
Identifier: GO:1903380
Synonyms: up regulation of mitotic chromosome condensation; up-regulation of mitotic chromosome condensation; upregulation of mitotic chromosome condensation
Parent terms: is a positive regulation of cell cycle process; is a regulation of mitotic chromosome condensation; is a positive regulation of chromosome condensation
Regulates: positively regulates mitotic chromosome condensation
